Organism: Homo sapiens
Source: Gene Ontology annotations
Aspect: biological process
Evidence codes: IBA biological aspect of ancestor; IC inferred by curator; IDA direct assay; IEA electronic annotation; IGI genetic interaction; IMP mutant phenotype; ISS sequence or structural similarity; TAS traceable author statement

Genes annotated directly (23):
- ANK2 (ankyrin 2): involved in, IGI with UniProtKB:Q8C8R3 (occurs in cardiac muscle cell) PMID:17178715; ISS PMID:21859974
- ASPH (aspartate beta-hydroxylase): involved in, TAS PMID:15041652; TAS PMID:22123818; ISS PMID:17400717
- ATP1A2 (ATPase Na+/K+ transporting subunit alpha 2): involved in, TAS PMID:23608603
- CACNA1C (calcium voltage-gated channel subunit alpha1 C): involved in, TAS PMID:11576544; ISS
- CALM1 (calmodulin 1): involved in, IDA (occurs in cardiac muscle cell) PMID:20226167; IDA PMID:23040497; IEA
- CALM2 (calmodulin 2): involved in, IDA PMID:20226167; IDA PMID:23040497; IEA
- CALM3 (calmodulin 3): involved in, IDA PMID:20226167; IDA PMID:23040497; IEA
- CAMK2D (calcium/calmodulin dependent protein kinase II delta): involved in, IC PMID:12676813; TAS PMID:17157285
- CASQ2 (calsequestrin 2): involved in, IDA PMID:16601229; IMP PMID:16601229; IMP PMID:16908766; ISS; 1 more
- CLIC2 (CLIC family member 2): involved in, IDA PMID:15147738
- DMD (dystrophin): involved in, IEA; ISS PMID:20080623
- FKBP1A (FKBP prolyl isomerase 1A): involved in, ISS; IBA
- FKBP1B (FKBP prolyl isomerase 1B): involved in, IDA (occurs in regular ventricular cardiac myocyte) PMID:20431056; TAS PMID:22087651; IDA PMID:7592869; ISS; 2 more
- FKBP1C (FKBP prolyl isomerase family member 1C): involved in, IBA
- GSTM2 (glutathione S-transferase mu 2): involved in, IDA PMID:17023043; IDA PMID:22406107
- GSTO1 (glutathione S-transferase omega 1): involved in, IDA PMID:11035031
- HRC (histidine rich calcium binding protein): involved in, TAS PMID:17526652
- MIR1-1 (microRNA 1-1): involved in, ISS
- MIR133A1 (microRNA 133a-1): involved in, ISS
- PRKACA (protein kinase cAMP-activated catalytic subunit alpha): involved in, TAS PMID:23507255
- RYR2 (ryanodine receptor 2): involved in, IMP PMID:12919952; IMP PMID:17875969; IDA PMID:19220289; ISS; 1 more
- SLC8A1 (solute carrier family 8 member A1): involved in, TAS PMID:23608603; ISS (occurs in regular ventricular cardiac myocyte)
- TRDN (triadin): involved in, TAS PMID:17569730

GO term: regulation of cardiac muscle contraction by regulation of the release of sequestered calcium ion
Any process that modulates the frequency, rate or extent of cardiac muscle contraction via the regulation of the release of sequestered calcium ion by sarcoplasmic reticulum into cytosol. The sarcoplasmic reticulum is the endoplasmic reticulum of striated muscle, specialised for the sequestration of calcium ions that are released upon receipt of a signal relayed by the T tubules from the neuromuscular junction.
Identifier: GO:0010881
Parent terms: is a regulation of release of sequestered calcium ion into cytosol by sarcoplasmic reticulum; is a regulation of cardiac muscle contraction by calcium ion signaling
